Organism: Homo sapiens
Source: ChEA3 tissue library, all tissues
Content: genes co-expressed with the factor in samples of this tissue

Co-expressed genes (300):
TCF23 FUT1 AC111200.2 ZBTB8A CTD-2521M24.4 ZBTB8B CMB9-22P13.1 RP11-307A17.2 RP11-2I17.1 FASLG CFAP74 RP11-452D12.1 GEMIN6 CA5A RNF125 ZNF556 ADGRD2 AL354828.2 C2orf81 TRIM73 RPS6KA5 SLC35E3 PIF1 RP5-1000K24.2 TSLIG3C
FAM221A RP11-515E23.1 CTB-134H23.3 LRRC36 TMEM266 MORN3 KRTAP9-6 MCF2L2 AP006285.1 AP006285.2 AC074019.2 IDNK PSMD9 PLA2G2C ZNF713 P2RX5-TAX1BP3 PDE4C AC073065.3 KB-1980E6.2 HCAR1 YWHAQP5 PKD1L2 ZBTB25 BOLA3 RP11-15G8.1
KLHL33 AC110926.4 USHBP1 EFCAB11 TMEM213 ZNF716 ZNF785 SPINK9 ZNF793 PRELID1P3 ZNF99 IHO1 BCAS4 RASGRP3 NPFFR1 CFAP97D1 ZNF283 C4orf36 KCTD19 C2orf92 IZUMO2 BNIP3P37 RAD9A LMNTD1 LINC02210
RNFT2 HERC2P5 ZNF665 MOGAT3 CTC-281F24.3 CRPPA C1orf141 SLC52A1 AL353898.1 CDHR4 LRRC57 AC016712.1 RP11-586D19.1 HERC2P8 SPACA6 SLC26A8 MPLKIP AC069542.1 RPAIN GTF2IRD2 ZNF891 C1orf167 SAG C5AR2 SUZ12P1
SLC25A16 FBXO27 DDX50P1 PTGES3L GTF2IP7 MTND4P30 NUGGC CATSPERG CCDC43 CNR2 PDE6A BOLA2P1 OPRD1 KCNG4 PLIN5 MESP1 AC010287.1 AP4S1 RP4-701O16.5 NAP1L6P TMEM192 RP11-864N7.2 CYP27C1 ZNF774 TBXA2R
FBXL18 ZNF382 TNRC6B IGHVII-30-43 ARHGAP42P4 CCNB3P1 MGC2752 GYG2P1 RP11-486A14.1 MRPS17P1 FAAP24 F2RL3 BNIP3P28 DAND5 ZDHHC24 FAM227A TRMT10B TCEANC2 TMEM236 AC156455.2 TRIM72 FGF22 RP11-208P4.1 MTFMT ZNF527
IDO2 WNT9B LGALS9B SHE SLC9A4 RP11-1348G14.1 OLA1P2 CYP3A43 RP5-961K14.2 OR7E94P PDZD7 ZNF843 FUT2 LRRN4CL PSPN CCDC27 C15orf40 STRC CCDC38 OLA1P3 CATIP CD200 RP11-566K19.12 RP11-1016B18.1 RP11-339B9.1
CERS5 PCDHB1 CEACAM22P HINFP ZNF430 TMEM68 CFAP92 EBPL TLCD2 ACTG1P17 ZNF383 PMCHL2 RP11-270M14.1 AF111168.1 FRMPD1 ZNF674 AC004953.1 SLC36A2 NEK5 ASB18 SPRYD4 CYP1A2 COA8 TMPRSS11BNL CCDC30
ACBD7 RP11-804M7.1 RP11-77H9.1 STMND1 ABC7-42404400C24.1 TTC16 ZNF169 RP11-111M22.2 ATP1A4 CRX LYPD5 CHRNB4 AC012454.4 ZNF726 CATSPERB RP11-231P20.2 RPL21P135 AGBL4 ZNF396 RP11-365F18.3 HYPK C9orf85 SLC27A5 SCIMP ZNG1F
RP11-648O15.1 TSLIG1 DISP2 ZNF26 TERB1 RP11-889L3.1 FTLP6 TOGARAM2 SEPTIN14 RP11-34P1.1 OR13I1P RP11-617J18.1 RP11-229P13.2 CABP4 L2HGDH ZNF506 MTCO1P25 INSYN1 RPL31P1 RP13-130D24.1 OPA3 ZNF554 ARHGEF7 NSG1 NCMAP
PAAF1 IFT22 CTC-543D15.1 RP11-390M11.1 LY6G5C PCDHA9 TSPAN10 RP13-198D9.4 SLC24A4 STKLD1 SPC25 DOCK8-AS1 PPP5D1P KCNJ5 AC005281.1 TSSC2 SHOX CHST12 INO80C METTL6 FBXO48 LRCH3 TMC7 EPS15P1 DMBT1L1
RP11-153I24.5 APOC1P1 AC073551.1 CRYBB2P1 AL645728.1 RPL13AP3 MPV17L ADAM29 RP1-34L19.1 SMIM31 COQ6 BTBD7P1 CCDC158 DZANK1 ZNF850 AC019109.1 ATP5MGL ZNF70 MYCBPAP FRRS1L ZNF347 ZNF587 AP1M1 XPNPEP3 VWA5B1

Transcription factor: ZNF157 (zinc finger protein 157)
